Organism: Pseudomonas putida KT2440
Source: iModulonDB, dataset precise321
Method: independent component analysis of an RNA expression compendium
Expression variance explained: 0.48%

Member genes:
- benA (PP_3161): benzoate 1,2-dioxygenase subunit alpha [Inorganic ion transport and metabolism]
- benB (PP_3162): benzoate 1,2-dioxygenase subunit beta [Secondary metabolites biosynthesis, transport, and catabolism]
- benC (PP_3163): benzoate 1,2-dioxygenase electron transfer component [Energy production and conversion]
- benD (PP_3164): 1,6-dihydroxycyclohexa-2,4-diene-1-carboxylate dehydrogenase [Lipid transport and metabolism]
- benK (PP_3165): benzoate MFS transporter [Amino acid transport and metabolism]
- catA-II (PP_3166): catechol 1,2-dioxygenase [Secondary metabolites biosynthesis, transport, and catabolism]
- benE-II (PP_3167): benzoate transport protein [Secondary metabolites biosynthesis, transport, and catabolism]
- catA-I (PP_3713): catechol 1,2-dioxygenase [Secondary metabolites biosynthesis, transport, and catabolism]
- catC (PP_3714): Muconolactone Delta-isomerase [Secondary metabolites biosynthesis, transport, and catabolism]
- catB (PP_3715): Muconate cycloisomerase 1 [Cell wall/membrane/envelope biogenesis]

iModulon: BenR iModulon
Regulator: BenR
Function: Aromatic acid catabolism
Category: Carbon
Overlap with the known regulon: precision 40%, recall 100%
